Organism: Homo sapiens
Source: Enrichr library DisGeNET
Set type: genes associated with a disease
Resource: https://www.disgenet.org

Genes (232):
CCL22, ATP11A, SMN1, PTX3, UVRAG, STN1, SPP1, STAT6, IGF1, CEBPB, MIP, EGF, CCL21, TET1, MMP7, IL6, MS4A1, ANXA1, MT-CO2, CD34, CMA1, NR1I2, ELN, HGF, AREG,
SPARC, MIR130A, USP13, SERPINB3, SLC52A1, P4HA3, MIR101-1, CALCA, KRT20, DENR, VEGFA, DAPK2, CXCL14, BRD4, PDGFB, AGT, MIR425, PIK3CA, TLR3, FN1, ABCA3, STAT3, DNM1L, PTGS2, PIK3CB,
CEBPA, CCN1, XPR1, SFTPA1, TNF, KLRC4-KLRK1, MIR155, TLR9, TRBV20OR9-2, CBLIF, FGF7, TERT, APOA1, CCR3, MUC5B, CFD, LAMB1, WNT5A, HMOX1, COL3A1, FGF1, USF2, PARP1, CXCR4, CXCL8,
SERPINE1, SULF2, MICA, VIM, MST1, GREM1, DSP, KRT8, PRKD1, EZH2, SLC12A9, SMAD2, CCL3, MIR140, SERPINA1, ETS2, MMP13, COMP, CAT, CXCR2, CRLF1, TP53, DECR1, MIR122, DPP9,
MMP1, COL4A5, STX2, RETNLB, MIR142, FOXF1, CCL17, FOXO3, SOD3, MIR21, CXCL2, PWAR1, RPE65, CCL2, CXCR1, TNC, FCGR3B, PTPRC, IFNG, CDKN1A, MIR30A, BMP7, HLA-B, FHIT, SLC2A10,
IL1RN, CCL4, PIK3CD, CKAP4, CCN2, IL1A, PIK3CG, HMGB1, RTEL1, CCR2, SHH, SOD1, CFLAR, MIR326, MECP2, ALOX5, SLC52A2, HLA-DRB1, FLT1, CETN1, TNFRSF8, MMP2, ATL1, F2R, VEGFD,
CCL7, SMN2, ECE1, FAM13A, IL1B, AGER, ELOVL6, IL33, F2RL1, CHI3L1, IL4R, SFTPA2, ARID3A, SFTPC, GRHL2, SDF4, CCL5, MIR145, LGALS3, CCND1, NLRP3, PDGFRB, NLRP1, IL5, MIR345,
FGF2, CXCL10, ANK1, FOXA2, ATP8B1, TSLP, CYSLTR2, MIR29C, CCR7, MIR10A, IL13, HFE, GATA6, SMAD7, PTEN, MIR378A, HLA-A, SKIL, S100A4, CXCL13, EGFR, CDKN2A, CRMP1, IL4, CDR3,
CSF2, TGFA, PARN, EDN1, TERC, TGFB1, STAT4, PDGFA, MMP9, CDH11, NFE2L2, DCN, IL12B, CSF3, MIR200C, MIR26B, CCL11, SNAI1, RBM45, WNT1, THY1, TIMP1, NR4A3, SNAI2, KLRK1,
UTRN, CAV1, TP63, ADIPOQ, VCAM1, TAGLN, IRF5

Set: Hamman-Rich syndrome
